protein kinase activator activity
Drosophila melanogaster, Gene Ontology annotations

Binds to and increases the activity of a protein kinase, an enzyme which phosphorylates a protein.

Identifier: GO:0030295
Parent terms: is a kinase activator activity; is a protein kinase regulator activity
Child terms with annotated genes: protein tyrosine kinase activator activity (7); protein serine/threonine kinase activator activity (21)
Aspect: molecular function
Evidence codes: IBA biological aspect of ancestor; IDA direct assay; IEA electronic annotation; IGI genetic interaction

Genes annotated directly (11):
- chif (chiffon): enables, IDA (has input Cdk7) PMID:25451925
- Lkb1 (Lkb1 kinase): enables, IEA
- Dap160 (Dynamin associated protein 160): enables, IDA PMID:18614576
- RpLP1 (Ribosomal protein LP1): enables, IBA
- Mob2 (Mob2): enables, IBA
- Tctp (Translationally controlled tumor protein): enables, IDA (has input tefu) PMID:24352200
- Mob3 (MOB kinase activator 3): enables, IBA
- Rac1 (Rac1): enables, IDA PMID:15777717
- Pdk1 (Phosphoinositide-dependent kinase 1): enables, IDA PMID:9368760
- mats (mob as tumor suppressor): enables, IDA (has input wts) PMID:15766530; IDA (has input wts) PMID:17347649; IGI with wts (has input wts) PMID:26702832; IBA
- ksr (kinase suppressor of ras): enables, IDA PMID:11850406

Further genes annotated to more specific terms (25):
rictor, Ras85D, CycT, Cdc37, Mo25, Sin1, CG1791, Stlk, Mat1, Cks30A, Cks85A, CG9593, gnu, ASPP, Parp16, CG31832, CG41520, CycK, Rheb, bsd, Pgam5, CycY, jeb, Cdk5alpha, Rac2
